Secondary Open Angle Glaucoma
Homo sapiens, DisGeNET, curated associations

UMLS: C0271148
Class: Disease or Syndrome

Associated genes (12):
- CAV1 (caveolin 1): score 0.30; CTD; 1 papers
- CAV2 (caveolin 2): score 0.30; CTD; 1 papers
- FOXC1 (forkhead box C1): score 0.30; CTD; 1 papers
- MYOC (myocilin): score 0.30; CTD; 1 papers
- PTGS2 (prostaglandin-endoperoxide synthase 2): score 0.30; CTD; 1 papers
- ATXN2 (ataxin 2): score 0.30; CTD; 1 papers
- OPTN (optineurin): score 0.30; CTD; 2 papers
- TXNRD2 (thioredoxin reductase 2): score 0.30; CTD; 1 papers
- TMCO1 (transmembrane and coiled-coil domains 1): score 0.30; CTD; 1 papers
- FNDC3B (fibronectin type III domain containing 3B): score 0.30; CTD; 1 papers
- WDR36 (WD repeat domain 36): score 0.30; CTD; 1 papers
- CDKN2B-AS1 (CDKN2B and CDKN2A antisense cis and trans regulatory RNA 1): score 0.30; CTD; 1 papers
